response to leptin (GO:0044321)
Danio rerio, FishEnrichr library GO Biological Process GeneRIF Predicted zscore

Set type: genes predicted for the term from their co-expression with genes already linked to it

Genes (63):
cxcl11.8, tnfa, fosab, tnfb, egfra, npas4a, galr2b, il6, cxcl8a, hsp70.3, ly86, adgrg1, cxcr2, dnaaf11, rgs4, msi2b, cyp21a2, celf2, pcdh15a, mul2, lhcgr, mmp13a.1, sim1a, tgfb1a, aicda,
hsp90aa1.2, pth4, nr4a3, spred2b, zic3, mboat4, sox17, cd180, hcrt, csf3a, gdnfa, ndr2, mtf1, slc4a1b, abrab, mef2cb, nr5a1a, fgf1a, gbp4, fgf23, elovl5, twsg1a, mthfd1a, scube1, ifng1r,
pmaip1, asic1a, tmem41b, pth1b, avpr1ab, gcgrb, LOC100149700, nphs1, smad7, fosl2, cyp19a1a, tfpi2, pax3b
